Organism: Rattus norvegicus
Source: Alliance of Genome Resources disease annotations
Evidence codes: IEA electronic annotation

Associated genes (1):
- Aicda (activation-induced cytidine deaminase): implicated via orthology, IEA based on AICDA (Hsa), Aicda (Mmu)

Disease: immunodeficiency with hyper-IgM type 2
A hyper IgM syndrome that is characterized by normal or elevated serum IgM levels with absence of IgG, IgA, and IgE, resulting in a profound susceptibility to bacterial infections that has material basis in homozygous or compound heterozygous mutation in the AICDA gene on chromosome 12p13.
Identifier: DOID:0060758
Synonyms: activation-induced cytidine deaminase deficiency; AID deficiency; HIGM2; HIGM2 syndrome; hyper IgM immunodeficiency syndrome type 2; hyper IgM syndrome 2
Parent terms: is a autosomal recessive disease; is a hyper IgM syndrome; is a Hypergammaglobulinemia
